Organism: Rattus norvegicus
Source: Gene Ontology annotations
Aspect: biological process
Evidence codes: IEA electronic annotation; ISO sequence orthology; ISS sequence or structural similarity

Genes annotated directly (4):
- Smad3 (SMAD family member 3): involved in, IEA; ISO
- Tgfb2: involved in, ISS; ISO
- Smad4 (SMAD family member 4): involved in, IEA; ISO
- Hif1a (hypoxia inducible factor 1 subunit alpha): involved in, ISO

Further genes annotated to more specific terms (4):
Atf2, Wnt11, Gata6, Bmpr1a

GO term: regulation of transforming growth factor beta2 production
Any process that modulates the frequency, rate, or extent of production of transforming growth factor-beta2.
Identifier: GO:0032909
Synonyms: regulation of TGF-B2 production; regulation of TGFB2 production; regulation of transforming growth factor-beta2 production
Parent terms: is a regulation of transforming growth factor beta production
Regulates: regulates transforming growth factor beta2 production
Child terms with annotated genes: negative regulation of transforming growth factor beta2 production (1); positive regulation of transforming growth factor beta2 production (3)
